Cell type: Sympathoblast cell, Adrenal gland
Species: Homo sapiens
Database: CellMarker 2.0
Papers: Single-nuclei transcriptomes from human adrenal gland reveal distinct cellular identities of low and high-risk neuroblastoma tumors. Nature communications 2021 (PMID 34493726)
Tissue: Adrenal gland
Condition: normal

Marker genes (1):
- PRPH (peripherin): experiment (PMID 34493726)
